# ZBTB18 (zinc finger and BTB domain containing 18)

Organism: Homo sapiens
Source: ChEA3 tissue library, breast
Content: genes co-expressed with the factor in samples of this tissue

Co-expressed genes (300):
IL6ST, BTG2, CISH, CLIC6, TMEM26, NAT1, BHLHE40, MS4A7, LRIG1, ASPN, ELOVL5, NOSTRIN, NPY1R, ATP8A2P1, DCAF8, ZNF552, EVL, RCOR3, IKBKB, CCDC74A, FARP1, TMPRSS3, CAPN8, IRF2BP2, CHST8,
SUSD3, KDM4B, AZGP1, ANKRD10, VTCN1, RUNX1, ZNF266, MYB, GLUL, PARP3, ASAH1, YJU2B, DNAH5, PTPRT, PXDNL, AMPH, GABBR1, TRAF5, C1orf21, MYBPC1, FAHD2B, NTN4, ZNF700, TSPOAP1, AKT3,
PHYHD1, IQCK, AHSA2P, MAPT, SLC25A12, CNN3, CCDC74B, KHDC4, PCGF3, ARHGEF2, ZNF251, NEK11, FGD3, TIA1, KIAA0040, UBXN10, GREB1L, ZSCAN18, RAI2, MS4A14, PHF11, HPN, ADAMTS15, LRRN2, VN1R53P,
STK36, DDX17, TARBP1, PDCD4, ANKRD30A, NPY5R, CYP4X1, CLK1, TBX3, INTS3, ME3, NAIP, ZNF512, IFT140, TNFRSF14, HOXB3, ZNF577, CSAD, CLK2, KANSL3, AGTR1, KIAA1217, SP5, NFATC4, AMY2B,
RBPMS, ZNF655, TCIM, YY1AP1, TTC6, SMOC2, ESRRG, DNALI1, TMEM25, MNMIP1, NEK10, RORC, PCM1, LPAR6, RBM5, TRAK1, LRRC15, C1QTNF3, SERPINA1, ZMYND10, THBS3, LRG1, ZFP36L1, ECHDC2, SLC44A4,
GLI3, TTLL3, IFNGR2, LRRC37A2, SLC49A3, OMD, COL1A2, LGALS8, ARHGAP40, PPOX, DBNDD2, CFAP44, ARMCX2, FOS, CD46, KCNE4, HHAT, FAM156B, FLOT1, NIPSNAP2, PHF1, MAP1LC3A, CERS4, LUM, NFIA,
PILRB, ZRANB2, RGL2, CYBRD1, VAV3, ANGEL2, IRX5, RASSF1, GFOD3P, PCED1A, ZMAT1, WDR19, REEP6, GSTM2, SETBP1, KCNU1, CYP21A2, TCEA3, CPEB2, CGNL1, DRC3, CCNG2, TUBA3D, SFRP2, SIRT3,
PPP2R5A, CTD-2117L12.3, ZNF83, TPCN1, HGSNAT, CDON, ARHGEF38, GSDMD, C4B, EVA1B, AGO4, ZNF608, APBB3, MUM1, NR4A1, SLC1A1, COL10A1, SLC35E2B, TMEM8B, MUC1, PSD3, C1RL, ARHGEF7, THBS2, CFAP91,
CCNL2, RP11-949J7.8, SPAG6, INSYN2A, AC093838.4, DACH1, UBA3, MFSD6L, ARHGAP29, SLC25A28, DMTF1, SUGP2, C4A, CDRT4, RBM39, CELSR1, LDLRAD3, RNASE4, LZTFL1, MTERF2, USP21, SH3RF1, RABEP1, TRIB1, ZNF692,
CTSO, RBM26, CD74, CITED4, NEIL1, TLE5, SNRNP70, CDH11, RIN2, GASK1B, BDH2, PRAG1, SRSF4, PLXNC1, GOLGA2P5, HP1BP3, AEBP1, ABCD3, COL1A1, NME5, CRIPAK, DTX3, MARF1, IGSF1, RBM6,
BMP2K, NIT1, CH17-64J14.4, CHKA, APPL1, MBD6, AUTS2, CASD1, LEF1, SRSF11, ELF3, COL3A1, PDLIM5, BAK1P2, FRY, CYP2T1P, NIBAN1, CCDC191, CTHRC1, APBB1, BTRC, CPT1B, CRACR2B, ZNF385B, ZNF117,
ARHGAP33, ZNF337, PHF10, FAAH, MSANTD2, D2HGDH, DCAF10, ZNF558, DDAH1, TYK2, MLPH, CDC16, MEF2D, SPRED1, IFT172, CILP, TFAP2B, OGT, PCMTD1, FAM114A1, ANTXR1, TBC1D3D, AGAP9, GPAT4, AFF1
